Disease: sciatic neuropathy
Species: Xenopus tropicalis
Database: Alliance of Genome Resources disease annotations
Description: Disease or damage involving the SCIATIC NERVE, which divides into the PERONEAL NERVE and TIBIAL NERVE (see also PERONEAL NEUROPATHIES and TIBIAL NEUROPATHY). Clinical manifestations may include SCIATICA or pain localized to the hip, PARESIS or PARALYSIS of posterior thigh muscles and muscles innervated by the peroneal and tibial nerves, and sensory loss involving the lateral and posterior thigh, posterior and lateral leg, and sole of the foot. The sciatic nerve may be affected by trauma; ISCHEMIA; COLLAGEN DISEASES; and other conditions. (From Adams et al., Principles of Neurology, 6th ed, p1363)
Identifier: DOID:11446
Synonyms: Sciatic Nerve Disease; sciatic nerve diseases; Sciatic Nerve Injuries; Sciatic Nerve Injury; Sciatic Nerve Neuralgia-Neuritis; Sciatic Nerve Palsies
Parent terms: is a lesion of sciatic nerve
Evidence codes: IEA electronic annotation

Associated genes (129):
- abcc9 (ATP binding cassette subfamily C member 9): marker via orthology, IEA based on Abcc9 (Rno)
- agt (angiotensinogen): implicated via orthology, IEA based on Agt (Rno)
- akap12 (A-kinase anchoring protein 12): marker via orthology, IEA based on Akap12 (Rno)
- amigo3 (adhesion molecule with Ig-like domain 3): marker via orthology, IEA based on Amigo3 (Rno)
- apoa1 (apolipoprotein A-I): marker via orthology, IEA based on Apoa1 (Rno)
- apoe (apolipoprotein E): marker via orthology, IEA based on Apoe (Rno)
- bdkrb2 (bradykinin receptor B2): marker via orthology, IEA based on Bdkrb2 (Rno)
- bdnf (brain-derived neurotrophic factor): marker via orthology, IEA based on Bdnf (Rno)
- bloc1s2 (biogenesis of lysosomal organelles complex-1, subunit 2): implicated via orthology, IEA based on Bloc1s2 (Rno)
- c3 (complement C3): marker via orthology, IEA based on C3 (Rno)
- cacna1h (calcium channel, voltage-dependent, T type, alpha 1H subunit): marker via orthology, IEA based on Cacna1h (Rno)
- cacna1i (calcium channel, voltage-dependent, T type, alpha 1I subunit): marker via orthology, IEA based on Cacna1i (Rno)
- capn1 (calpain 1, (mu/I) large subunit): marker via orthology, IEA based on Capn1 (Rno)
- capn2 (calpain 2): marker via orthology, IEA based on Capn2 (Rno)
- casp1 (caspase 1): implicated via orthology, IEA based on Casp12 (Rno)
- casp10 (caspase 10): marker via orthology, IEA based on Casp8 (Rno)
- casp3.2 (caspase 3, gene 2): marker via orthology, IEA based on Casp3 (Rno)
- casp7 (caspase 7): marker via orthology, IEA based on Casp7 (Rno)
- casp8 (caspase 8): marker via orthology, IEA based on Casp8 (Rno)
- cat (catalase, gene 1): marker via orthology, IEA based on Cat (Rno)
- cat.2 (catalase, gene 2): marker via orthology, IEA based on Cat (Rno)
- cat.3 (catalase, gene 3): marker via orthology, IEA based on Cat (Rno)
- cav1 (caveolin 1): marker via orthology, IEA based on Cav1 (Rno)
- ccl5 (chemokine (C-C motif) ligand 5): marker via orthology, IEA based on Ccl5 (Rno)
- cdkn1b (cyclin-dependent kinase inhibitor 1B (p27, Kip1)): marker via orthology, IEA based on Cdkn1b (Rno)
- cers2 (ceramide synthase 2): marker via orthology, IEA based on Cers2 (Rno)
- cnr2 (cannabinoid receptor 2): implicated via orthology, IEA based on Cnr2 (Rno)
- crcp (CGRP receptor component): marker via orthology, IEA based on Crcp (Rno)
- creb1 (cAMP responsive element binding protein 1): marker via orthology, IEA based on Creb1 (Rno)
- crh (corticotropin releasing hormone): marker via orthology, IEA based on Crh (Rno)
- crh.2 (corticotropin releasing hormone gene 2): marker via orthology, IEA based on Crh (Rno)
- crlf2 (cytokine receptor like factor 2): marker via orthology, IEA based on Crlf2 (Rno)
- cyp11a1 (cytochrome P450 family 11 subfamily A member 1): marker via orthology, IEA based on Cyp11a1 (Rno)
- cyp17a1 (cytochrome P450 family 17 subfamily A member 1): marker via orthology, IEA based on Cyp17a1 (Rno)
- dbn1 (drebrin 1): marker via orthology, IEA based on Dbn1 (Rno)
- elavl4 (ELAV like neuron-specific RNA binding protein 4): marker via orthology, IEA based on Elavl4 (Rno)
- fas (Fas cell surface death receptor): marker via orthology, IEA based on Fas (Rno)
- fgfr1 (fibroblast growth factor receptor 1): marker via orthology, IEA based on Fgfr1 (Rno)
- fto (FTO alpha-ketoglutarate dependent dioxygenase): implicated via orthology, IEA based on Fto (Rno)
- fubp1 (far upstream element binding protein 1): marker via orthology, IEA based on Fubp1 (Rno)
- gc (group-specific component (vitamin D binding protein)): marker via orthology, IEA based on GC (Hsa)
- gch1 (GTP cyclohydrolase 1): marker via orthology, IEA based on Gch1 (Rno)
- gdnf (glial cell derived neurotrophic factor): marker via orthology, IEA based on Gdnf (Rno)
- gfra1 (GDNF family receptor alpha 1): marker via orthology, IEA based on Gfra1 (Rno)
- gfra3 (GDNF family receptor alpha 3): marker via orthology, IEA based on Gfra3 (Rno)
- gpx3 (glutathione peroxidase 3): marker via orthology, IEA based on Gpx3 (Rno)
- grin1 (glutamate ionotropic receptor NMDA type subunit 1): marker via orthology, IEA based on Grin1 (Rno)
- grin2b (glutamate receptor, ionotropic, N-methyl D-aspartate 2B): marker via orthology, IEA based on Grin2b (Rno)
- gsk3b (glycogen synthase kinase 3 beta): implicated via orthology, IEA based on Gsk3b (Rno)
- hgf (hepatocyte growth factor): implicated via orthology, IEA based on HGF (Hsa)
- hmgb1 (high mobility group box 1): implicated via orthology, IEA based on Hmgb1 (Rno)
- hmox1 (heme oxygenase 1): implicated via orthology, IEA based on Hmox1 (Rno)
- hrh3 (histamine receptor H3): implicated via orthology, IEA based on Hrh3 (Rno)
- il10 (interleukin 10): implicated via orthology, IEA based on Il10 (Rno)
- il1b (interleukin 1 beta): marker via orthology, IEA based on Il1b (Rno)
- il6 (interleukin 6): marker via orthology, IEA based on Il6 (Rno)
- il6r (interleukin 6 receptor): marker via orthology, IEA based on Il6r (Rno)
- jak1 (Janus kinase 1 (a protein tyrosine kinase)): marker via orthology, IEA based on Jak1 (Rno)
- jam3 (junctional adhesion molecule 3): marker via orthology, IEA based on Jam3 (Rno)
- jun (jun proto-oncogene): marker via orthology, IEA based on Jun (Rno)
- kars1 (lysyl-tRNA synthetase 1): marker via orthology, IEA based on Kars1 (Rno)
- kcnc4 (potassium channel, voltage gated Shaw related subfamily C, member 4): marker via orthology, IEA based on Kcnc4 (Rno)
- kcnj11 (potassium inwardly rectifying channel subfamily J member 11): marker via orthology, IEA based on Kcnj11 (Rno)
- kcnj8 (potassium inwardly rectifying channel subfamily J member 8): marker via orthology, IEA based on Kcnj8 (Rno)
- lamp2 (lysosomal-associated membrane protein 2): marker via orthology, IEA based on Lamp2 (Rno)
- LOC100491968 (complement C3): marker via orthology, IEA based on C3 (Rno)
- LOC100492134 (complement C3): marker via orthology, IEA based on C3 (Rno)
- LOC100492966 (A.superbus venom factor 1): marker via orthology, IEA based on C3 (Rno)
- LOC100493121 (myosin-4): marker via orthology, IEA based on Myh4 (Rno)
- LOC100494743 (intercellular adhesion molecule 5): marker via orthology, IEA based on Icam1 (Rno)
- LOC100494903 (intercellular adhesion molecule 5): marker via orthology, IEA based on Icam1 (Rno)
- LOC100495212 (myosin-4-like): marker via orthology, IEA based on Myh4 (Rno)
- LOC100497762 (complement C3): marker via orthology, IEA based on C3 (Rno)
- LOC100497914 (complement C3): marker via orthology, IEA based on C3 (Rno)
- LOC101734099 (complement C3): marker via orthology, IEA based on C3 (Rno)
- LOC105946938 (interleukin-1 beta-like): marker via orthology, IEA based on Il1b (Rno)
- LOC108644500 (intercellular adhesion molecule 3): marker via orthology, IEA based on Icam1 (Rno)
- LOC108646250 (complement C3): marker via orthology, IEA based on C3 (Rno)
- lrp1 (LDL receptor related protein 1): marker via orthology, IEA based on Lrp1 (Rno) | implicated via orthology, IEA based on LRP1 (Hsa)
- mag (myelin associated glycoprotein): implicated via orthology, IEA based on Mag (Rno)
- map2 (microtubule associated protein 2): marker via orthology, IEA based on Map2 (Rno)
- mc4r (melanocortin 4 receptor): marker via orthology, IEA based on Mc4r (Rno)
- mmp9.2 (matrix metallopeptidase 9 gene 2): marker via orthology, IEA based on Mmp9 (Rno)
- mpz (myelin protein zero): marker via orthology, IEA based on Mpz (Rno)
- mtor (mechanistic target of rapamycin kinase): implicated via orthology, IEA based on Mtor (Rno)
- myh13 (myosin, heavy chain 13, skeletal muscle): marker via orthology, IEA based on Myh4 (Rno)
- myh3 (myosin, heavy chain 3, skeletal muscle, embryonic): marker via orthology, IEA based on Myh4 (Rno)
- myh7l (myosin, heavy chain 7, cardiac muscle, beta): marker via orthology, IEA based on Myh4 (Rno)
- nefh (neurofilament heavy chain): marker via orthology, IEA based on Nefh (Rno)
- nefl (neurofilament light chain): marker via orthology, IEA based on Nefl (Rno)
- nefm (neurofilament medium chain): marker via orthology, IEA based on Nefm (Rno)
- nf1 (neurofibromin 1): marker via orthology, IEA based on Nf1 (Rno)
- nfkbia (NFKB inhibitor alpha): implicated via orthology, IEA based on Nfkbia (Rno)
- ngfr (nerve growth factor receptor): marker via orthology, IEA based on Ngfr (Rno)
- nlgn2 (neuroligin 2): marker via orthology, IEA based on Nlgn2 (Rno)
- nlgn3 (neuroligin 3): marker via orthology, IEA based on Nlgn3 (Rno)
- nos1ap (nitric oxide synthase 1 adaptor protein): marker via orthology, IEA based on Nos1ap (Rno)
- nrg1 (neuregulin 1): implicated via orthology, IEA based on Nrg1 (Rno)
- nts (neurotensin): marker via orthology, IEA based on Nts (Rno)
- oprl1 (opiate receptor-like 1): marker via orthology, IEA based on Oprl1 (Rno)
- oprm1 (opioid receptor, mu 1): marker via orthology, IEA based on Oprm1 (Rno)
- pcna (proliferating cell nuclear antigen): marker via orthology, IEA based on Pcna (Rno)
- pcsk5 (proprotein convertase subtilisin/kexin type 5): marker via orthology, IEA based on Pcsk5 (Rno)
- pdgfra (platelet derived growth factor receptor alpha): marker via orthology, IEA based on Pdgfra (Rno)
- pdgfrb (platelet-derived growth factor receptor, beta polypeptide): marker via orthology, IEA based on Pdgfrb (Rno)
- plat (plasminogen activator, tissue): marker via orthology, IEA based on Plat (Rno)
- pmp22 (peripheral myelin protein 22): marker via orthology, IEA based on Pmp22 (Rno)
- ppargc1a (PPARG coactivator 1 alpha): implicated via orthology, IEA based on Ppargc1a (Rno)
- ptafr (platelet activating factor receptor): marker via orthology, IEA based on Ptafr (Rno)
- ptn (pleiotrophin): marker via orthology, IEA based on Ptn (Rno)
- qars1 (glutaminyl-tRNA synthetase 1): marker via orthology, IEA based on Qars1 (Rno)
- ran (RAN, member RAS oncogene family): implicated via orthology, IEA based on Ran (Rno)
- ranbp1 (RAN binding protein 1): marker via orthology, IEA based on Ranbp1 (Rno)
- rangap1 (Ran GTPase activating protein 1): marker via orthology, IEA based on Rangap1 (Rno)
- rchy1 (ring finger and CHY zinc finger domain containing 1): marker via orthology, IEA based on Rchy1 (Rno)
- rgma (repulsive guidance molecule BMP co-receptor a): marker via orthology, IEA based on Rgma (Rno)
- rpsa (ribosomal protein SA): marker via orthology, IEA based on Rpsa (Rno)
- serpine1 (serpin peptidase inhibitor, clade E (nexin, plasminogen activator inhibitor type 1), member 1): implicated via orthology, IEA based on Serpine1 (Rno)
- serpinf1 (serpin peptidase inhibitor, clade F (alpha-2 antiplasmin, pigment epithelium derived factor), member 1): implicated via orthology, IEA based on SERPINF1 (Hsa)
- sigmar1 (sigma non-opioid intracellular receptor 1): marker via orthology, IEA based on Sigmar1 (Rno)
- slc17a7 (solute carrier family 17 (vesicular glutamate transporter), member 7): marker via orthology, IEA based on Slc17a7 (Rno)
- slc17a8 (solute carrier family 17 (vesicular glutamate transporter), member 8): marker via orthology, IEA based on Slc17a8 (Rno)
- snw1 (SNW domain containing 1): implicated via orthology, IEA based on Snw1 (Rno)
- sod1 (superoxide dismutase 1): implicated via orthology, IEA based on SOD1 (Hsa); IEA based on Sod1 (Rno)
- timp3 (TIMP metallopeptidase inhibitor 3): marker via orthology, IEA based on Timp3 (Rno)
- tnf (tumor necrosis factor): marker via orthology, IEA based on Tnf (Rno)
- tnfrsf1a (TNF receptor superfamily member 1A): marker via orthology, IEA based on Tnfrsf1a (Rno)
- trpv1 (transient receptor potential cation channel, subfamily V, member 1): implicated via orthology, IEA based on Trpv1 (Rno)
- XB5857568 (provisional ortholog of apolipoprotein A1): marker via orthology, IEA based on Apoa1 (Rno)
